FOXD4 (forkhead box D4)
Homo sapiens, ChEA3, Enrichr query co-occurrence library

Content: the 300 genes that most often appear with the factor in gene lists submitted for enrichment analysis

Co-occurring genes (295):
FOS, AURKB, FOXD4L1, TINAGL1, NCOA3, CXCL10, EGR1, DLEC1, ATF3, CACNA1A, CCN2, MAFB, BHLHE40, PAX9, SLC6A2, FOXD3, PLPPR3, FOXA1, CYP1B1, OSER1, FEZF2, COLEC11, GFI1, ADM, MYC,
EGR2, FOXC1, CXCR4, LHFPL3, PITX1, LGALSL, EFNA2, VSIG2, NR4A2, GDF15, PAX3, EN2, DDIT4, LHX2, MNX1, PTP4A3, MSX2, NR5A1, FOXF2, NPPC, GADD45G, PXDN, HOOK2, TBX4, PRPH,
ALX4, SERPINB8, ACTA1, FOXD1, THBS1, POU4F2, LHX1, GBX2, GATA3, CPA4, FOXC2, TBR1, FOXA2, NR4A3, CADPS2, IRX3, FOXQ1, LMX1B, KLF4, JUN, C1QTNF1, SIM2, FZD9, TBX1, ALDH1A3,
CYP26A1, ADRA2A, HOXB6, FOXG1, ONECUT2, FOSB, MMP25, ZIC2, SMIM29, GADD45B, TBX15, MOCOS, EBF3, FOXB1, INSM1, SOCS2, SIX1, PAX6, MRTFA, NEUROG2, PITX2, EGR3, HOXD9, HECA, CHEK2,
BCL11A, PTGER4, BMP2, MYB, CELSR1, FGFR1, DLX2, CCN1, HOOK1, WNT3, POU3F3, FOXD2, TAC1, EVX1, APOE, DKK1, ALOX15, PCDHB16, PAX2, DDR2, JAG1, MECOM, ZIC1, IFIT2, CDKN1A,
GAD1, UNCX, EMX1, ISL2, PHLDA1, OTX1, CEBPD, LHX5, CYP21A2, ID2, OTP, EN1, CHD6, LPAR1, HOXA5, LEF1, TBX3, ROBO3, NOG, DUSP5, LRIG1, HLX, DLX6, GATA2, IRS2,
SOX1, HHAT, PAX5, ALDH1A2, EOMES, DLX4, DMTF1, CCND2, NEFH, HOXB9, SOAT2, TNXB, MELTF, POU3F2, FZD1, MLF2, ZFP36, TWIST1, IRX1, RIPK4, RELN, MSX1, ZBTB16, POU4F1, COL2A1,
GATD3, GATA6, IL1B, ONECUT1, SGK1, FST, EBF2, IFIT3, TFAP2A, LOXL2, NPAS1, BMP4, DLX1, HAND2, BARX1, ADRB2, MAF, OLIG3, AVIL, FRZB, EPHA10, FGFR3, S100G, LGALS12, FZD2,
SP8, CH25H, BCL3, ID1, SFRP2, GADD45A, FOXA3, DLX3, KRT18, VAX1, NPY, PDPK1, JUNB, TENT5C, FOXE1, GATA4, INA, SOCS3, IGFBP2, ESRP1, TAL1, HMX1, TBX2, SOX11, DLK1,
DSP, KCNMA1, IFIT1, PROX1, ID3, FOSL2, PDGFRA, HOXA10, DUSP12, HOXD10, PDE4DIP, CXCL2, KLF15, IRF8, TGFBI, OSR2, SIX3, CACNA1B, WNT6, LHX8, PRDM8, NPTX2, IRF4, NFIL3, PLK2,
SIX2, EMX2, DHX15, GLI2, HOXD1, IGFBP3, HOXC8, FOXF1, WT1, CEBPA, CCL2, GSC, GFRA1, DMRT2, HOXA7, MMP9, PAX7, PRDM16, DMRTA2, ERRFI1, CDX2, ATOH8, NR2F2, RSAD2, SATB1,
MEIS2, ALX3, DHRS3, KLF2, SALL1, ASCL1, HAND1, NR2F1, ISL1, PLXNA1, CACNA1H, TGIF1, FOSL1, SERPINE1, HOXA2, IFITM3, SLC16A3, PGF, HOXC13, TNFRSF25
